Organism: Aspergillus nidulans FGSC A4
Source: Gene Ontology annotations
Aspect: molecular function
Evidence codes: IBA biological aspect of ancestor; IDA direct assay; IEA electronic annotation

Genes annotated directly (1):
- nimA: enables, IDA PMID:1868838; IBA; IEA

Genes annotated directly: enables, IBA; IEA (70):
- ANIA_05674 (protein mst1)
- ANIA_02943
- ANIA_05529
- ANIA_04563
- ANIA_10937 (uncharacterized protein)
- ANIA_07695
- cbk1
- ANIA_00144 (protein nrc2)
- ANIA_06758 (protein ffkJ)
- ANIA_10515
- ANIA_08751
- ANIA_02265 (protein ksp1)
- ANIA_05973
- ANIA_11032 (uncharacterized protein)
- ANIA_05815
- ANIA_01097 (protein nnk1)
- ANIA_05728 (protein stk22)
- atrA (protein kinase MEC1)
- ANIA_03110 (protein ksg1)
- ANIA_04279 (protein chkB)
- ANIA_07572 (protein kinase RIM15)
- plkA (protein plkA)
- ANIA_04936 (protein prp4)
- bud32
- ANIA_08827 (protein cmkC)
- ANIA_03450
- ANIA_06363 (protein kinase RIO1)
- ANIA_10082 (uncharacterized protein)
- ANIA_10193
- ANIA_06347 (protein stk26)
- ANIA_05494
- ANIA_10325 (putative protein kinase)
- atg1
- ANIA_01485 (casein kinase II)
- ANIA_03001 (protein isr1)
- ANIA_04980
- ANIA_07185 (protein srpkA)
- sepH
- ANIA_04483 (protein cmkD)
- ANIA_05759
- ANIA_07537 (protein ppk33)
- ireA (bifunctional endoribonuclease/protein kinase IRE1)
- ANIA_06768 (protein ffkI)
- ANIA_07678 (protein pom1)
- ANIA_07737
- pkcA (protein kinase C pkcA)
- ANIA_08836
- ANIA_06044
- ANIA_00988 (protein lkh1)
- ANIA_08830 (protein halA)
- ste20
- kfsA (protein kfsA)
- ANIA_02927
- mpkB
- ANIA_07563 (protein chkC)
- kin1 (protein kin1)
- ANIA_10019 (putative protein kinase)
- ANIA_06508
- ANIA_04536
- ANIA_00699
- tor (phosphatidylinositol kinase-related protein kinase torA)
- imeB (protein imeB)
- ANIA_00576
- ANIA_04935 (protein ran1)
- schA
- ANIA_07104 (protein yak1)
- tel1
- ANIA_10462 (uncharacterized protein)
- ANIA_06339 (protein pod6)
- ANIA_05757 (protein ckiB)

Genes annotated directly: enables, IBA (10):
ANIA_01789, ANIA_03181, ANIA_06192, ANIA_07123, ANIA_09302, ANIA_10869, ANIA_10895, fmp52, mpkC, sakA

Genes annotated directly: enables, IEA (25):
- ANIA_00124 (protein kinase RIO2)
- ANIA_01665 (protein kinase IKS1)
- ANIA_01867
- ANIA_02054 (uncharacterized protein)
- ANIA_02269 (protein steC)
- ANIA_02373 (protein ffkC)
- ANIA_03065 (calmodulin-dependent protein kinase cmkB)
- ANIA_03575 (phosphotransferase family protein)
- ANIA_03946 (protein kinase sldA)
- ANIA_04189 (putative mitogen-activated protein kinase kinase mkkA)
- ANIA_04717 (cAMP-dependent protein kinase catalytic subunit pkaB)
- ANIA_05666
- ANIA_05822 (tyrosine protein kinase SWE1)
- ANIA_07321 (protein hriA)
- ANIA_07986 (protein ffkA)
- ANIA_08190 (protein stk47)
- ANIA_08261
- bck1 (protein bckA)
- cpcC
- kin28
- pbsA
- pkaA
- sskB (putative MAP kinase kinase kinase SskB)
- ssn3
- ste7 (protein ste7)

Shown not to apply (1):
- ANIA_02188: enables, IBA

Further genes annotated to more specific terms (7):
ANIA_06207 ANIA_09461 ANIA_10800 cmkA nimX ptkA snf4

GO term: protein serine/threonine kinase activity
Catalysis of the reactions: ATP + protein serine = ADP + protein serine phosphate, and ATP + protein threonine = ADP + protein threonine phosphate.
Identifier: GO:0004674
Parent terms: is a protein kinase activity
Child terms with annotated genes: AMP-activated protein kinase activity (1); calcium/calmodulin-dependent protein kinase activity (3); cyclic nucleotide-dependent protein kinase activity (2); cyclin-dependent protein serine/threonine kinase activity (9); eukaryotic translation initiation factor 2alpha kinase activity (2); diacylglycerol-dependent serine/threonine kinase activity (1); MAP kinase activity (6); MAP kinase kinase kinase activity (2); ribosomal protein S6 kinase activity (1); pyruvate dehydrogenase (acetyl-transferring) kinase activity (3); MAP kinase kinase kinase kinase activity (1); RNA polymerase II CTD heptapeptide repeat kinase activity (4); histone H3S10 kinase activity (2); histone H2BS14 kinase activity (1); histone H3T3 kinase activity (1)
